microRNA set: regulation of complement-dependent cytotoxicity
Species: Homo sapiens
Database: miEAA, miRPathDB GO Biological process mature

microRNAs (1):
- hsa-miR-4489
